Organism: Bos taurus
Source: Gene Ontology annotations
Aspect: molecular function
Evidence codes: IEA electronic annotation; ISS sequence or structural similarity

Genes annotated directly (3):
- GLTP: enables, ISS PMID:15287756
- PLEKHA8 (pleckstrin homology domain containing A8): enables, ISS; IEA
- CLEC4E (C-type lectin domain family 4 member E): enables, IEA

Further genes annotated to more specific terms (12):
- A0AAA9TIB6
- CLIP3 (CAP-Gly domain containing linker protein 3)
- DPEP1 (dipeptidase 1)
- EPDR1 (ependymin related 1)
- GPAA1 (glycosylphosphatidylinositol anchor attachment 1)
- LAMA1 (laminin subunit alpha 1)
- MAG (myelin associated glycoprotein)
- PIGT (phosphatidylinositol glycan anchor biosynthesis class T)
- PIGU (phosphatidylinositol glycan anchor biosynthesis class U)
- PPT1 (palmitoyl-protein thioesterase 1)
- PSAP (prosaposin)
- TPP1 (tripeptidyl peptidase 1)

GO term: glycolipid binding
Binding to a glycolipid, any compound containing one or more monosaccharide residues bound by a glycosidic linkage to a hydrophobic group such as an acylglycerol, a sphingoid, a ceramide (N-acylsphingoid) or a prenyl phosphate.
Identifier: GO:0051861
Parent terms: is a lipid binding; is a carbohydrate derivative binding
Child terms with annotated genes: GPI anchor binding (4); glycosphingolipid binding (6); sulfatide binding (3)
